# interleukin-2 receptor complex

Organism: Bos taurus
Source: Gene Ontology annotations
Aspect: cellular component
Evidence codes: IEA electronic annotation

A protein complex that binds interleukin-2; comprises alpha, beta, and gamma subunits.

Genes annotated directly (3):
- IL2 (interleukin 2): part of, IEA
- IL2RG (interleukin 2 receptor subunit gamma): part of, IEA
- IL2RB (interleukin 2 receptor subunit beta): part of, IEA

Identifier: GO:0005893
Synonyms: IL-2 receptor complex
Parent terms: is a plasma membrane signaling receptor complex
